Abnormal Lysosome Physiology MP:0003172
Mus musculus, Enrichr library MGI Mammalian Phenotype Level 4 2024

Set type: genes associated with a phenotype
Resource: http://www.informatics.jax.org/

Genes (26):
- Arsb (arylsulfatase B)
- Arsk (arylsulfatase K)
- Atp13a2 (ATPase type 13A2)
- Bloc1s2 (biogenesis of lysosomal organelles complex-1, subunit 2)
- Bloc1s6 (biogenesis of lysosomal organelles complex-1, subunit 6, pallidin)
- Clcn7 (chloride channel, voltage-sensitive 7)
- Cryba1 (crystallin, beta A1)
- Dync1li1 (dynein cytoplasmic 1 light intermediate chain 1)
- Galns (galactosamine (N-acetyl)-6-sulfatase)
- Gnptab (N-acetylglucosamine-1-phosphate transferase, alpha and beta subunits)
- Gns (glucosamine (N-acetyl)-6-sulfatase)
- Ids (iduronate 2-sulfatase)
- Igf2r (insulin-like growth factor 2 receptor)
- Litaf (LPS-induced TN factor)
- Lyst (lysosomal trafficking regulator)
- Manba (mannosidase, beta A, lysosomal)
- Ncoa7 (nuclear receptor coactivator 7)
- Neu4 (sialidase 4)
- Npc1 (NPC intracellular cholesterol transporter 1)
- Rab7 (RAB7, member RAS oncogene family)
- Slc29a3 (solute carrier family 29 (nucleoside transporters), member 3)
- Tmem127 (transmembrane protein 127)
- Tpcn2 (two pore segment channel 2)
- Tpp1 (tripeptidyl peptidase I)
- Vti1b (vesicle transport through interaction with t-SNAREs 1B)
- Zfyve26 (zinc finger, FYVE domain containing 26)
